Gene list: erucin
Species: Homo sapiens
Database: Harmonizome dataset CTD Gene-Chemical Interactions
Link: http://ctdbase.org/detail.go?type=chem&acc=C073539
Set type: chemical
Association: gene-chemical associations by manual literature curation
Measurement: association by literature curation

Genes (11):
- AKT1 (AKT serine/threonine kinase 1)
- CYP1A1 (cytochrome P450 family 1 subfamily A member 1)
- CYP1A2 (cytochrome P450 family 1 subfamily A member 2)
- CYP1B1 (cytochrome P450 family 1 subfamily B member 1)
- EPHX1 (epoxide hydrolase 1)
- GSTA1 (glutathione S-transferase alpha 1)
- GSTM1 (glutathione S-transferase mu 1)
- MAPK1 (mitogen-activated protein kinase 1)
- MAPK3 (mitogen-activated protein kinase 3)
- TXNRD1 (thioredoxin reductase 1)
- UGT1A6 (UDP glucuronosyltransferase family 1 member A6)
